GO term: positive regulation of receptor signaling pathway via JAK-STAT
Species: Homo sapiens
Database: Gene Ontology annotations
Description: Any process that activates or increases the frequency, rate or extent of the JAK-STAT signaling pathway activity.
Identifier: GO:0046427
Synonyms: up regulation of JAK-STAT cascade; up-regulation of JAK-STAT cascade; upregulation of JAK-STAT cascade
Parent terms: is a regulation of receptor signaling pathway via JAK-STAT; is a positive regulation of receptor signaling pathway via STAT
Regulates: positively regulates cell surface receptor signaling pathway via JAK-STAT
Child terms with annotated genes: activation of Janus kinase activity (4)
Aspect: biological process
Evidence codes: IBA biological aspect of ancestor; IC inferred by curator; IDA direct assay; IEA electronic annotation; IMP mutant phenotype; ISS sequence or structural similarity; NAS non-traceable author statement; TAS traceable author statement

Genes annotated directly (33):
- ADIPOR1 (adiponectin receptor 1): involved in, IEA
- CALM1 (calmodulin 1): involved in, IDA PMID:11972023; IDA PMID:35568036
- CAMK2A (calcium/calmodulin dependent protein kinase II alpha): involved in, IDA PMID:11972023; IDA PMID:35568036
- CPAP (centrosome assembly and centriole elongation protein): acts upstream of or within, IDA PMID:12198240
- CRLF3 (cytokine receptor like factor 3): involved in, IDA PMID:19427400
- EP300 (EP300 lysine acetyltransferase): involved in, IDA PMID:16257975
- ERBB4 (erb-b2 receptor tyrosine kinase 4): involved in, IMP PMID:15534001; IEA
- F2 (coagulation factor II, thrombin): involved in, NAS PMID:10692450
- F2R (coagulation factor II thrombin receptor): involved in, NAS PMID:10692450
- GH1 (growth hormone 1): involved in, IDA PMID:8923468; IBA
- GHR (growth hormone receptor): involved in, IBA; IEA
- IFNL1 (interferon lambda 1): involved in, IDA PMID:12483210
- IL10 (interleukin 10): involved in, IDA PMID:16982608; IBA
- IL10RA (interleukin 10 receptor subunit alpha): involved in, IDA PMID:16982608
- IL10RB (interleukin 10 receptor subunit beta): involved in, IDA PMID:16982608
- IL12A (interleukin 12A): involved in, IDA PMID:7638186
- IL12B (interleukin 12B): involved in, IDA PMID:12023369; IDA PMID:7638186
- IL12RB1 (interleukin 12 receptor subunit beta 1): involved in, IDA PMID:12023369; IDA PMID:7638186
- IL12RB2 (interleukin 12 receptor subunit beta 2): involved in, IDA PMID:7638186
- IL23A (interleukin 23 subunit alpha): involved in, IDA PMID:12023369
- IL23R (interleukin 23 receptor): involved in, IDA PMID:12023369
- IL26 (interleukin 26): involved in, IDA PMID:18483078; IBA
- IL5 (interleukin 5): involved in, IDA PMID:7888666; IEA
- IL6 (interleukin 6): involved in, IDA PMID:12419823; IC PMID:17324931; IDA PMID:17324931
- KIT (KIT proto-oncogene, receptor tyrosine kinase): involved in, IMP PMID:21135090; IBA
- LEP (leptin): involved in, IDA PMID:17344214; IBA; IEA
- MIR221 (microRNA 221): involved in, IDA PMID:25019494
- OCIAD1 (OCIA domain containing 1): involved in, ISS
- OCIAD2 (OCIA domain containing 2): involved in, ISS
- PRL (prolactin): involved in, IDA PMID:12552091; IBA
- PTK6 (protein tyrosine kinase 6): involved in, TAS
- USP1 (ubiquitin specific peptidase 1): involved in, IDA PMID:37289831
- WDR48 (WD repeat domain 48): involved in, IDA PMID:37289831

Genes annotated directly: involved in, IBA (6):
CSHL1, GH2, CSH2, IL7R, CSF2RA, CSH1

Genes annotated directly: involved in, ISS; IEA (4):
- HES1 (hes family bHLH transcription factor 1)
- NOTCH1 (notch receptor 1)
- HES5 (hes family bHLH transcription factor 5)
- CYP1B1 (cytochrome P450 family 1 subfamily B member 1)

Complexes and other annotated entities (8):
- Interleukin-10 complex: involved in, IDA PMID:16982608
- Interleukin-23 receptor-ligand complex: involved in, IDA PMID:12023369
- Interleukin-23 complex: involved in, IDA PMID:12023369
- HSALNT0243356: involved in, IMP PMID:24744378
- Interleukin-12-receptor ligand complex: involved in, IDA PMID:7638186
- Interleukin-5 complex: involved in, IDA PMID:7888666
- ATOH7 (atonal bHLH transcription factor 7): involved in, IMP PMID:24744378
- Interleukin-12 complex: involved in, IDA PMID:7638186

Further genes annotated to more specific terms (4):
JAK2, PIBF1, PRLR, PTK2B
